# GOBP_SRP_DEPENDENT_COTRANSLATIONAL_PROTEIN_TARGETING_TO_MEMBRANE_TRANSLOCATION

Organism: Homo sapiens
Source: MSigDB 2026.2.Hs, GO biological process

SRP-dependent cotranslational protein targeting to membrane, translocation

Members (10):
TRAM1, SRP14, TRAM2, SEC61A2, SRP54, SEC61G, SEC61A1, ZFAND2B, TRAM1L1, SEC61B

Exact source: GO:0006616
